Organism: Drosophila melanogaster
Source: FlyBase phenotype annotations (phenotypic class, or the anatomical structure affected)

Genes whose perturbation gives this phenotype (2):
- D (Dichaete): D<5> PMID:10852492; D<4> PMID:10852492; D<10> PMID:10852492; 1 more
- zfh2 (Zn finger homeodomain 2): zfh2<MS209> PMID:12591247

Phenotype: medial costal vein
Second most proximal (middle) segment of the costal vein. It bears 8 microchaetae, one of which curves away from the cuticle, and a single macrochaeta.
Identifier: FBbt:00004757
Synonyms: MCo
Parent terms: is a wing vein segment; part of costal vein
